# abolished meiotic DNA double-strand break formation

Organism: Schizosaccharomyces pombe
Source: PomBase single-locus phenotype annotations

A cellular process phenotype in which generation of double-strand breaks at defined hotspots throughout the genome during meiosis I does not occur.

Genes whose perturbation gives this phenotype (12):
- mde2 (protein Mde2): mde2delta (deletion, gel electrophoresis) PMID:16169489
- mei4 (DNA-binding forkhead transcription factor, meiotic Mei4): mei4delta (deletion, gel electrophoresis) PMID:15238514
- rec10 (meiotic recombination protein Rec10): rec10-109 (amino_acid_mutation, Not assayed or wild type, gel electrophoresis) PMID:10882124; rec10delta (deletion, gel electrophoresis) PMID:16043696; rec10delta (deletion, Chromatin immunoprecipitation experiment) PMID:23395004
- rec11 (meiotic cohesin complex STAG protein Rec11): rec11delta (deletion, gel electrophoresis) PMID:16043696
- rec12 (DNA topoisomerase type II (DSB-forming) Rec12/Spo11): rec12delta (deletion, gel electrophoresis) PMID:18378696
- rec14 (Ski complex WD repeat subunit Ski8): rec14-120 (unknown, Not assayed or wild type, gel electrophoresis) PMID:10882124
- rec24 (meiotic recombination protein Rec24): rec24delta (deletion, microscopy) PMID:16303567
- rec25 (meiotic recombination protein Rec25): rec25delta (deletion, microscopy) PMID:16303567
- rec27 (meiotic recombination protein Rec27): rec27delta (deletion, microscopy) PMID:16303567
- rec6 (meiotic recombination protein Rec6): rec6-103 (unknown, Not assayed or wild type, gel electrophoresis) PMID:10882124
- rec7 (meiotic recombination protein Rec7): rec7-102 (unknown, Not assayed or wild type, gel electrophoresis) PMID:10882124
- rec8 (meiotic cohesin complex kleisin subunit Rec8): rec8delta (deletion, gel electrophoresis) PMID:16043696; rec8-110 (unknown, Not assayed or wild type, gel electrophoresis) PMID:10882124

Identifier: FYPO:0003181
Synonyms: absent meiotic DNA double-strand break formation; meiotic DNA double-strand break formation abolished
Parent terms: is a abnormal meiotic DNA double-strand break formation
